Relations of Homo sapiens NHSL2 in curated interaction databases, through Pathway Commons

NHSL2 interacts with ABI1 (IntAct/BioGRID) [PMID 28514442, 32296183, 33961781]; ABI2 (IntAct/BioGRID) [PMID 28514442, 32296183, 33961781]; ABI3 (IntAct/BioGRID) [PMID 32296183]; ARID4B (IntAct/BioGRID) [PMID 32296183]; ATXN1 (IntAct/BioGRID) [PMID 32296183]; BRK1 (BioGRID) [PMID 33961781]; BTRC (IntAct/BioGRID) [PMID 32296183]; CEP170 (IntAct/BioGRID) [PMID 26186194, 28514442]; CEP170P1 (BioGRID) [PMID 33961781]; CLIC1 (IntAct/BioGRID) [PMID 32296183]; CTTN (IntAct/BioGRID) [PMID 32296183]; CYFIP1 (IntAct/BioGRID) [PMID 28514442, 33961781]; CYFIP2 (IntAct/BioGRID) [PMID 28514442, 33961781]; DTNBP1 (IntAct/BioGRID) [PMID 26186194, 28514442, 33961781]; DYNLT1 (IntAct/BioGRID) [PMID 32296183]; FGFR1OP2 (IntAct/BioGRID) [PMID 28514442, 33961781]; GORASP2 (IntAct/BioGRID) [PMID 32296183]; HSF2BP (IntAct/BioGRID) [PMID 32296183]; HSPA9 (IntAct/BioGRID) [PMID 28514442, 33961781]; INCA1 (IntAct/BioGRID) [PMID 32296183]; MAPK9 (IntAct/BioGRID) [PMID 32296183]; MTUS2 (IntAct/BioGRID) [PMID 32296183]; MYO15B (BioGRID) [PMID 32296183]; NCK1 (IntAct/BioGRID) [PMID 32296183, 33961781]; NCK2 (IntAct/BioGRID) [PMID 26186194, 28514442, 32296183, 33961781].
NHSL2 interacts with NCKAP1 (IntAct/BioGRID) [PMID 28514442, 33961781, 35271311]; NPAS1 (BioGRID) [PMID 33961781]; PIH1D2 (IntAct/BioGRID) [PMID 32296183]; PLK1 (IntAct/BioGRID) [PMID 32296183]; PPP1R13B (IntAct/BioGRID) [PMID 32296183]; PSMA8 (BioGRID) [PMID 33961781]; SH3RF1 (BioGRID) [PMID 32296183]; SIKE1 (IntAct/BioGRID) [PMID 28514442, 33961781]; SLMAP (IntAct/BioGRID) [PMID 28514442, 33961781]; SORBS3 (IntAct/BioGRID) [PMID 32296183]; STRIP1 (IntAct/BioGRID) [PMID 28514442]; STRN (IntAct/BioGRID) [PMID 28514442, 33961781]; STRN3 (IntAct/BioGRID) [PMID 28514442, 33961781]; STRN4 (IntAct/BioGRID) [PMID 28514442, 33961781]; TFCP2 (IntAct/BioGRID) [PMID 32296183]; TP53BP2 (BioGRID) [PMID 32296183]; TRAF2 (IntAct/BioGRID) [PMID 32296183]; WASF1 (IntAct/BioGRID) [PMID 28514442, 33961781]; WASF2 (IntAct/BioGRID) [PMID 28514442, 33961781, 35271311]; YWHAG (IntAct/BioGRID) [PMID 32296183]; YWHAH (IntAct/BioGRID) [PMID 32296183].